# delta(3)-delta(2)-enoyl-CoA isomerase activity

Organism: Mus musculus
Source: Gene Ontology annotations
Aspect: molecular function
Evidence codes: IBA biological aspect of ancestor; IDA direct assay; IEA electronic annotation; ISO sequence orthology; ISS sequence or structural similarity

Catalysis of the reactions: a (3Z)-enoyl-CoA = a 4-saturated (2E)-enoyl-CoA or a (3E)-enoyl-CoA = a 4-saturated (2E)-enoyl-CoA.

Genes annotated directly (5):
- Echs1 (enoyl Coenzyme A hydratase, short chain, 1, mitochondrial): enables, IEA
- Eci1 (enoyl-Coenzyme A delta isomerase 1): enables, IDA PMID:11916962; IEA; IBA; ISO
- Eci2 (enoyl-Coenzyme A delta isomerase 2): enables, IDA PMID:24344334; IEA; IBA; ISO; 1 more
- Eci3 (enoyl-Coenzyme A delta isomerase 3): enables, IDA PMID:24344334; IEA; IBA; ISO
- Ehhadh (enoyl-Coenzyme A, hydratase/3-hydroxyacyl Coenzyme A dehydrogenase): enables, IEA; ISS; ISO

Identifier: GO:0004165
Synonyms: delta3-cis-delta2-trans-enoyl-CoA isomerase; delta3-delta2 enoyl-CoA isomerase activity
Parent terms: is a intramolecular oxidoreductase activity, transposing C=C bonds
